L-fucose catabolic process
Arabidopsis thaliana, Gene Ontology annotations

The chemical reactions and pathways resulting in the breakdown of L-fucose (6-deoxy-Lgalactose).

Identifier: GO:0042355
Synonyms: L-fucose breakdown; L-fucose catabolism; L-fucose degradation
Parent terms: is a hexose catabolic process; is a L-fucose metabolic process
Aspect: biological process
Evidence codes: NAS non-traceable author statement

Genes annotated directly (1):
- FUT11 (fucosyltransferase 11): involved in, NAS PMID:11698403
